Organism: Danio rerio
Source: FishEnrichr library Phenotype GeneRIF Predicted zscore
Set type: genes predicted for the term from their co-expression with genes already linked to it

Genes (63):
- itga6b (integrin subunit alpha 6b)
- snap25a (synaptosome associated protein 25a)
- bhlhe22 (basic helix-loop-helix family, member e22)
- slc6a5 (solute carrier family 6 member 5)
- col4a5 (collagen type IV alpha 5 chain)
- glra1 (glycine receptor, alpha 1)
- map1b (microtubule-associated protein 1B)
- nr2f1a (nuclear receptor subfamily 2, group F, member 1a)
- appa (amyloid beta precursor protein a)
- otpa (orthopedia homeobox a)
- fez1 (fasciculation and elongation protein zeta 1 (zygin I))
- prdx1 (peroxiredoxin 1)
- clstn1 (calsyntenin 1)
- vsx1 (visual system homeobox 1 homolog, chx10-like)
- appb (amyloid beta precursor protein b)
- six3b (SIX homeobox 3b)
- sox5 (SRY-box transcription factor 5)
- dpysl3 (dihydropyrimidinase like 3)
- sp9 (sp9 transcription factor)
- gbx2 (gastrulation brain homeobox 2)
- otx2b (orthodenticle homeobox 2b)
- tp63 (tumor protein p63)
- dpysl2b (dihydropyrimidinase like 2b)
- otpb (orthopedia homeobox b)
- evx2 (even-skipped homeobox 2)
- tfap2c (transcription factor AP-2 gamma (activating enhancer binding protein 2 gamma))
- epha4a (eph receptor A4a)
- tfap2a (transcription factor AP-2 alpha)
- lum (lumican)
- ndrg4 (NDRG family member 4)
- six7 (SIX homeobox 7)
- cntn1b (contactin 1b)
- fgfr2 (fibroblast growth factor receptor 2)
- dlx5a (distal-less homeobox 5a)
- canx (calnexin)
- twist3 (twist3)
- pax6a (paired box 6a)
- scn8aa (sodium channel, voltage gated, type VIII, alpha subunit a)
- gap43 (growth associated protein 43)
- dmxl2 (Dmx like 2)
- aqp3a (aquaporin 3a)
- shox (shox homeobox)
- isl1a (ISL LIM homeobox 1a)
- pou3f2b (POU class 3 homeobox 2b)
- dlx6a (distal-less homeobox 6a)
- edn1 (endothelin 1)
- pax6b (paired box 6b)
- cldnb (claudin b)
- ebf2 (EBF transcription factor 2)
- cacna1aa (calcium voltage-gated channel subunit alpha1 Aa)
- isl2a (ISL LIM homeobox 2a)
- tox (thymocyte selection-associated high mobility group box)
- fezf2 (FEZ family zinc finger 2)
- dlx1a (distal-less homeobox 1a)
- mab21l1 (mab-21-like 1)
- ewsr1a (EWS RNA binding protein 1a)
- col4a6 (collagen, type IV, alpha 6)
- gsk3ba (glycogen synthase kinase 3 beta, genome duplicate a)
- nxph1 (neurexophilin 1)
- eno2 (enolase 2)
- fus (FUS DNA/RNA binding protein)
- col1a1b (collagen, type I, alpha 1b)
- nr2f2 (nuclear receptor subfamily 2, group F, member 2)

Gene set: trigeminal nerve morphogenesis
